# benzo(a)pyrene 7,8-dihydrodiol

Organism: Homo sapiens
Source: Harmonizome dataset CTD Gene-Chemical Interactions
Set type: chemical
Association: gene-chemical associations by manual literature curation
Measurement: association by literature curation

Genes (28):
ABCC4, AKR1A1, AKR1B1, AKR1B10, AKR1C1, AKR1C2, AKR1C3, AKR1C4, BAD, BCL2L1, BID, CYP1A1, CYP1B1, CYP2S1, CYP3A4, EPHX1, GSTM1, HPRT1, MAPK14, MAPK8, NR1I2, PARP1, POR, PTGS1, PTGS2,
TNF, TP53, UGT2A1

Link: http://ctdbase.org/detail.go?type=chem&acc=C017228
